# regulation of DNA-binding transcription factor activity (GO:0051090)

Organism: Homo sapiens
Source: miEAA, GO Annotations indirect mature

microRNAs (560):
hsa-miR-6756-5p, hsa-miR-140-3p, hsa-miR-30c-5p, hsa-miR-548ap-5p, hsa-miR-4662a-5p, hsa-miR-450b-5p, hsa-miR-4681, hsa-miR-1827, hsa-miR-6089, hsa-miR-576-5p, hsa-miR-5010-5p, hsa-miR-4282, hsa-miR-548ak, hsa-miR-150-3p, hsa-miR-5582-3p, hsa-miR-4295, hsa-miR-4667-3p, hsa-miR-935, hsa-miR-3666, hsa-miR-1185-2-3p, hsa-miR-4760-3p, hsa-miR-181b-5p, hsa-miR-128-3p, hsa-miR-4766-5p, hsa-miR-5695,
hsa-miR-1470, hsa-miR-101-3p, hsa-miR-329-3p, hsa-miR-3667-3p, hsa-miR-6870-5p, hsa-miR-1185-1-3p, hsa-miR-216b-5p, hsa-miR-4790-5p, hsa-miR-2682-5p, hsa-miR-2115-5p, hsa-miR-3926, hsa-miR-6812-3p, hsa-miR-6727-3p, hsa-miR-490-3p, hsa-miR-212-3p, hsa-miR-144-3p, hsa-miR-548n, hsa-miR-548aj-3p, hsa-miR-548d-3p, hsa-miR-6808-5p, hsa-miR-454-3p, hsa-miR-500b-3p, hsa-miR-654-5p, hsa-miR-130b-3p, hsa-miR-3622a-3p,
hsa-miR-608, hsa-miR-4638-5p, hsa-miR-4796-5p, hsa-miR-3941, hsa-miR-6747-5p, hsa-miR-371a-5p, hsa-miR-4775, hsa-miR-4803, hsa-miR-3677-5p, hsa-miR-5008-5p, hsa-miR-194-3p, hsa-miR-374b-3p, hsa-miR-3606-3p, hsa-miR-362-3p, hsa-miR-515-5p, hsa-miR-5587-3p, hsa-miR-6848-5p, hsa-miR-6895-5p, hsa-miR-4324, hsa-miR-548j-3p, hsa-miR-3199, hsa-miR-6806-5p, hsa-miR-3671, hsa-miR-548h-3p, hsa-miR-122b-5p,
hsa-miR-4329, hsa-miR-3184-3p, hsa-miR-6090, hsa-miR-4768-3p, hsa-miR-4639-5p, hsa-miR-4524a-5p, hsa-miR-30b-5p, hsa-miR-892b, hsa-miR-99b-3p, hsa-miR-5585-5p, hsa-miR-4473, hsa-miR-1307-3p, hsa-miR-548x-5p, hsa-miR-656-3p, hsa-miR-526a-5p, hsa-miR-548ae-3p, hsa-miR-548as-5p, hsa-miR-196a-5p, hsa-miR-3657, hsa-miR-299-5p, hsa-miR-216a-3p, hsa-miR-664a-3p, hsa-miR-1286, hsa-miR-5692a, hsa-miR-3680-3p,
hsa-miR-27b-3p, hsa-miR-1252-5p, hsa-let-7f-1-3p, hsa-miR-637, hsa-miR-361-5p, hsa-miR-5693, hsa-miR-8070, hsa-miR-3163, hsa-miR-4722-3p, hsa-miR-548y, hsa-miR-548aq-3p, hsa-miR-552-3p, hsa-miR-1468-5p, hsa-miR-616-5p, hsa-miR-335-5p, hsa-miR-4446-3p, hsa-miR-92b-3p, hsa-miR-4668-5p, hsa-miR-4781-3p, hsa-miR-93-5p, hsa-miR-519b-5p, hsa-miR-6825-5p, hsa-miR-936, hsa-miR-4666a-3p, hsa-miR-518f-5p,
hsa-miR-24-3p, hsa-miR-365a-3p, hsa-miR-4435, hsa-miR-106b-5p, hsa-miR-642a-3p, hsa-miR-9-5p, hsa-miR-421, hsa-let-7a-3p, hsa-miR-4723-5p, hsa-miR-3190-5p, hsa-miR-26b-5p, hsa-miR-5003-3p, hsa-miR-665, hsa-miR-525-5p, hsa-miR-7151-3p, hsa-miR-548d-5p, hsa-miR-7154-5p, hsa-miR-548ad-5p, hsa-miR-569, hsa-miR-181a-5p, hsa-miR-548a-5p, hsa-miR-3646, hsa-miR-5002-5p, hsa-miR-877-3p, hsa-miR-6833-3p,
hsa-miR-193a-3p, hsa-miR-544b, hsa-miR-6879-3p, hsa-miR-1304-3p, hsa-miR-6734-3p, hsa-miR-6886-5p, hsa-miR-7159-5p, hsa-miR-30e-5p, hsa-miR-122b-3p, hsa-miR-6775-3p, hsa-miR-193b-3p, hsa-miR-215-5p, hsa-miR-3152-3p, hsa-miR-4478, hsa-miR-5571-5p, hsa-miR-3123, hsa-miR-8485, hsa-miR-6742-5p, hsa-miR-217-5p, hsa-miR-4525, hsa-miR-6507-5p, hsa-miR-4524a-3p, hsa-miR-335-3p, hsa-miR-29b-3p, hsa-miR-23a-3p,
hsa-let-7b-3p, hsa-miR-3929, hsa-miR-6819-5p, hsa-miR-1207-5p, hsa-miR-150-5p, hsa-miR-208b-3p, hsa-miR-23a-5p, hsa-miR-186-3p, hsa-miR-26a-5p, hsa-miR-16-5p, hsa-miR-664b-3p, hsa-miR-576-3p, hsa-miR-139-3p, hsa-miR-660-3p, hsa-miR-1-3p, hsa-miR-3617-5p, hsa-miR-424-5p, hsa-miR-548az-5p, hsa-miR-5684, hsa-miR-548j-5p, hsa-miR-4323, hsa-miR-6809-3p, hsa-miR-6845-3p, hsa-miR-6887-5p, hsa-miR-548c-3p,
hsa-miR-192-5p, hsa-miR-548ah-3p, hsa-miR-106a-5p, hsa-miR-221-3p, hsa-miR-513c-3p, hsa-miR-365b-3p, hsa-miR-496, hsa-miR-486-3p, hsa-miR-4524b-5p, hsa-miR-651-3p, hsa-miR-603, hsa-miR-34a-5p, hsa-miR-4280, hsa-miR-548am-3p, hsa-miR-136-5p, hsa-miR-6836-5p, hsa-miR-6783-3p, hsa-miR-6871-3p, hsa-miR-126-5p, hsa-miR-548ay-5p, hsa-miR-656-5p, hsa-miR-4469, hsa-miR-4484, hsa-miR-3155b, hsa-miR-374a-3p,
hsa-miR-371b-5p, hsa-miR-3615, hsa-miR-7152-5p, hsa-miR-7111-5p, hsa-miR-570-3p, hsa-miR-30a-5p, hsa-miR-615-3p, hsa-miR-641, hsa-miR-181c-5p, hsa-miR-136-3p, hsa-miR-557, hsa-miR-4692, hsa-miR-7150, hsa-miR-4479, hsa-miR-148b-3p, hsa-miR-1271-5p, hsa-miR-513a-3p, hsa-miR-190a-3p, hsa-miR-939-3p, hsa-miR-33a-5p, hsa-miR-19a-3p, hsa-miR-548ac, hsa-miR-4656, hsa-miR-3652, hsa-miR-6846-5p,
hsa-miR-6747-3p, hsa-miR-4418, hsa-miR-6890-3p, hsa-miR-5698, hsa-miR-4736, hsa-miR-6795-5p, hsa-miR-2681-5p, hsa-miR-6868-3p, hsa-miR-548i, hsa-miR-29b-2-5p, hsa-miR-6807-3p, hsa-miR-512-5p, hsa-miR-122-5p, hsa-miR-6812-5p, hsa-miR-532-5p, hsa-miR-4315, hsa-miR-155-5p, hsa-miR-548c-5p, hsa-miR-1297, hsa-miR-340-5p, hsa-miR-10a-5p, hsa-miR-1915-3p, hsa-miR-509-5p, hsa-miR-1200, hsa-miR-331-3p,
hsa-miR-450a-2-3p, hsa-miR-607, hsa-miR-4778-3p, hsa-miR-548ab, hsa-miR-199b-3p, hsa-miR-4721, hsa-miR-4742-3p, hsa-miR-3613-3p, hsa-miR-642b-3p, hsa-miR-133b, hsa-miR-5682, hsa-miR-6863, hsa-miR-3942-3p, hsa-miR-4795-3p, hsa-miR-20b-5p, hsa-miR-548g-3p, hsa-miR-125a-5p, hsa-miR-1976, hsa-miR-618, hsa-miR-548g-5p, hsa-miR-3074-5p, hsa-miR-4279, hsa-miR-153-5p, hsa-miR-365a-5p, hsa-miR-7-5p,
hsa-miR-33b-5p, hsa-miR-559, hsa-miR-7703, hsa-miR-182-5p, hsa-miR-4448, hsa-miR-199a-3p, hsa-miR-548aj-5p, hsa-miR-539-5p, hsa-miR-6855-5p, hsa-miR-4533, hsa-miR-4716-5p, hsa-let-7f-2-3p, hsa-miR-124-3p, hsa-miR-2277-5p, hsa-miR-4264, hsa-miR-519d-3p, hsa-miR-4669, hsa-miR-5094, hsa-miR-6823-5p, hsa-miR-548x-3p, hsa-miR-4799-5p, hsa-miR-4797-5p, hsa-miR-17-5p, hsa-miR-372-5p, hsa-miR-4655-5p,
hsa-miR-1263, hsa-miR-517-5p, hsa-miR-548ae-5p, hsa-miR-3126-5p, hsa-miR-548ar-5p, hsa-miR-433-3p, hsa-miR-3182, hsa-miR-4260, hsa-miR-4443, hsa-miR-301b-3p, hsa-miR-4286, hsa-miR-4634, hsa-miR-6132, hsa-miR-627-3p, hsa-miR-181d-5p, hsa-miR-3919, hsa-miR-7113-3p, hsa-miR-3918, hsa-miR-100-5p, hsa-miR-339-5p, hsa-miR-650, hsa-miR-410-3p, hsa-miR-4797-3p, hsa-miR-520c-5p, hsa-miR-374a-5p,
hsa-miR-1277-5p, hsa-miR-4738-5p, hsa-miR-218-5p, hsa-miR-32-5p, hsa-miR-7845-5p, hsa-miR-4691-5p, hsa-miR-6801-5p, hsa-miR-100-3p, hsa-miR-208a-3p, hsa-miR-510-5p, hsa-miR-203a-3p, hsa-miR-4768-5p, hsa-miR-629-5p, hsa-miR-3129-5p, hsa-miR-4651, hsa-miR-616-3p, hsa-miR-4698, hsa-miR-6764-5p, hsa-miR-3170, hsa-miR-4263, hsa-miR-4740-3p, hsa-miR-520e-3p, hsa-miR-648, hsa-miR-6875-5p, hsa-miR-548z,
hsa-miR-1247-3p, hsa-miR-519e-5p, hsa-miR-4430, hsa-miR-548t-5p, hsa-miR-3612, hsa-miR-6893-5p, hsa-miR-548o-5p, hsa-miR-526b-3p, hsa-miR-5582-5p, hsa-miR-4738-3p, hsa-miR-4492, hsa-miR-4480, hsa-miR-4753-3p, hsa-miR-4671-3p, hsa-miR-342-5p, hsa-miR-4772-3p, hsa-miR-4476, hsa-miR-3681-3p, hsa-miR-4465, hsa-miR-125a-3p, hsa-miR-425-5p, hsa-miR-6867-5p, hsa-miR-3924, hsa-miR-3925-5p, hsa-miR-548bb-5p,
hsa-miR-1468-3p, hsa-miR-222-3p, hsa-miR-4789-3p, hsa-miR-301a-3p, hsa-miR-6778-3p, hsa-miR-548w, hsa-miR-548e-5p, hsa-miR-484, hsa-miR-4664-5p, hsa-miR-519d-5p, hsa-miR-4649-5p, hsa-miR-4325, hsa-miR-30d-5p, hsa-miR-1910-3p, hsa-miR-6765-3p, hsa-miR-6766-5p, hsa-miR-6868-5p, hsa-miR-548bb-3p, hsa-miR-579-3p, hsa-miR-3175, hsa-miR-548s, hsa-miR-6792-3p, hsa-miR-300, hsa-miR-374b-5p, hsa-miR-4455,
hsa-miR-4643, hsa-miR-5700, hsa-miR-4668-3p, hsa-miR-6511a-5p, hsa-miR-6758-5p, hsa-miR-548ao-5p, hsa-miR-185-3p, hsa-miR-4433a-3p, hsa-miR-3650, hsa-miR-29b-1-5p, hsa-miR-378a-5p, hsa-miR-4302, hsa-miR-141-3p, hsa-miR-6843-3p, hsa-miR-520a-5p, hsa-miR-4789-5p, hsa-miR-548au-5p, hsa-miR-3664-3p, hsa-miR-1343-3p, hsa-miR-3662, hsa-miR-888-5p, hsa-miR-6741-3p, hsa-miR-4485-5p, hsa-miR-518d-5p, hsa-miR-6852-5p,
hsa-miR-574-5p, hsa-miR-6515-5p, hsa-miR-509-3-5p, hsa-miR-519c-5p, hsa-miR-1178-3p, hsa-miR-877-5p, hsa-miR-6729-5p, hsa-miR-6083, hsa-miR-940, hsa-miR-3622a-5p, hsa-miR-221-5p, hsa-miR-296-3p, hsa-miR-29c-3p, hsa-miR-4498, hsa-miR-7160-5p, hsa-miR-5190, hsa-miR-4284, hsa-miR-3622b-3p, hsa-miR-21-5p, hsa-miR-130b-5p, hsa-miR-5193, hsa-miR-548ax, hsa-miR-449c-5p, hsa-miR-4514, hsa-miR-4695-5p,
hsa-miR-130a-3p, hsa-miR-4763-3p, hsa-miR-507, hsa-miR-7155-5p, hsa-miR-7976, hsa-miR-8052, hsa-miR-498-5p, hsa-miR-541-3p, hsa-miR-548am-5p, hsa-miR-6742-3p, hsa-miR-34b-5p, hsa-miR-1291, hsa-miR-522-5p, hsa-miR-499a-5p, hsa-miR-96-5p, hsa-miR-365b-5p, hsa-miR-3663-5p, hsa-miR-708-3p, hsa-miR-5696, hsa-miR-222-5p, hsa-miR-6873-5p, hsa-miR-4501, hsa-miR-6884-5p, hsa-miR-519a-5p, hsa-miR-3202,
hsa-miR-20a-5p, hsa-miR-4649-3p, hsa-miR-5011-5p, hsa-miR-4423-3p, hsa-miR-381-3p, hsa-miR-6512-3p, hsa-miR-29a-3p, hsa-miR-548l, hsa-miR-373-5p, hsa-miR-6848-3p, hsa-miR-8060, hsa-miR-4713-3p, hsa-miR-98-3p, hsa-miR-5697, hsa-miR-520g-5p, hsa-miR-5572, hsa-miR-497-3p, hsa-miR-518e-5p, hsa-miR-6124, hsa-miR-762, hsa-miR-548aw, hsa-miR-5587-5p, hsa-miR-5590-5p, hsa-miR-3180-5p, hsa-miR-606,
hsa-miR-548h-5p, hsa-miR-3135b, hsa-miR-6856-5p, hsa-miR-214-3p, hsa-miR-4641, hsa-miR-4756-3p, hsa-miR-6876-5p, hsa-miR-92a-3p, hsa-miR-5001-5p, hsa-miR-4328, hsa-miR-659-3p, hsa-miR-6131, hsa-miR-4423-5p, hsa-miR-6737-5p, hsa-miR-6720-5p, hsa-miR-23b-5p, hsa-miR-1250-3p, hsa-miR-523-5p, hsa-miR-21-3p, hsa-miR-3155a, hsa-miR-873-5p, hsa-miR-548b-5p, hsa-miR-19b-3p, hsa-miR-548aq-5p, hsa-miR-590-3p,
hsa-miR-6889-5p, hsa-miR-8073, hsa-miR-4722-5p, hsa-miR-548f-5p, hsa-miR-485-5p, hsa-miR-1295b-3p, hsa-miR-4635, hsa-miR-216a-5p, hsa-miR-6749-3p, hsa-miR-6079
